Organism: Homo sapiens
Source: GTRD 20.06
Method: at least one ChIP-seq meta-cluster of the factor in the promoter, -1000 to +100 bp from the transcription start site

Bound genes (1177):
H4C16 TRMT5 SSBP1 AGPAT1 WDR20 PRADC1 PCSK4 SNORA44 ZDHHC12 TBC1D4 PRRG2 ENSG00000223478 MGAT1 VEGFA KRT18 LNCATV ENSG00000259827 USO1 PCLAF LINS1 MRPL21 AP2A1 NOL3 KHDRBS1 RPS19
FBH1 APH1A DRC9 H2BC8 RPS10 RPS10-NUDT3 PPP1R11 NAT10 KIAA0232 ZNF180 ZNF341 ISG20L2 ENSG00000186301 RAB21 AMN1 CYB561A3 PPIL2 CDK5RAP1 CDK5 TMEM198B THSD4 GRHL2 RPL27A TRIM52 SRSF5
SYS1 SCAMP5 CALM2 ZNF652-AS1 NME1 DENND4A ENSG00000228393 RNU2-2 AC073896.4 RNF139-DT NRSN2 AC010504.1 NCAPG2 ENSG00000272081 GGPS1 RTTN AC016738.1 ENSG00000276496 FUS HSPA5-DT PIERCE2 IRF2-DT SRFBP1 NOP10 ZNF358
ENSG00000247324 SOD2 AC011498.1 DDB2 NARS2 CYCS ZNHIT1 PITRM1 CETN3-AS1 EEA1 CTR9 CAPG PCDH1 RAD51-AS1 SUCLG1 ASB7 MLEC LAPTM4A TXLNA EFHB ZNF281 CUTC ITPKA CRTC2 KIAA0319L
BICRAL UQCC6 CTDP1-DT FLJ40288 TMCO1 HARS2 MRPS28 POLD1 GSTA4 GTSE1-DT KRIT1 CSTF3-DT HAUS2 CBX5 AC134043.2 MIR5580 DXO ENSG00000280440 RBM28 KIF21A TNS2-AS1 KLHDC4 CHD4 ENSG00000264545 TCTA
TMEM217 CA5B RNPS1 CYB5B NUMA1 FAM222A-AS1 HSP90B1 CDC73 ENSG00000226330 Z93241.1 XRCC1 HECTD4 MYL6B-AS1 HINFP DCXR-DT ABCF1 ZNF668 COPA MIR5088 SNRPE SS18 UFL1 E4F1 ENSG00000257800 RPS28
TRIM45 WIPI2 ZNF622 TBCC AZIN1 ZNF584 MKS1 ENSG00000281348 TMEM209 RHOA HOXD3 INPP5F ADK LLPH-DT Y_RNA AL353708.1 ENSG00000260274 GRK6 NYAP1 TOR1AIP1 AC073389.1 KCTD7 CSRP1 TLN2 ZNF710
ZNF770 TOMM22 HDGFL2 SLC25A25 C19orf25 ENSG00000278013 SHH SLC16A6 ETF1 COQ8B CATSPERG EHD4 PTMA CENPK SACM1L INO80C BNIP2 PTGES3 LRRC46 WDR74 CTDP1 DMTF1-AS1 TNFRSF1A RAB40B ENSG00000254678
PRPF38B SLC15A4 ENSG00000259251 FLNC-AS1 TNRC6B TAOK2 ENSG00000255730 ENSG00000253320 PLCB2 DNAJB1 H2BC11 SZT2 LOC645967 ENSG00000280671 LOC124900193 CTDSPL2 TIA1 IMMT APAF1 PRRT1 SYS1-DBNDD2 CPSF4 EPOR SETD5 EIF2AK3-DT
NFKBID DDX55 CCDC18 SERF2 ENSG00000280987 HOXA11-AS NOSIP NCOA7 ENSG00000260170 CHPF2 GTF3C6 ENSG00000255073 MRM3 ZFYVE19 SRSF10 KPTN STX12 AC112220.2 DDX56 KNSTRN IRF2 RMND5B AC013565.3 PRR29-AS1 POLD2
WNK4 ETFRF1 HSD17B14 STEAP2-AS1 SREBF1 SNIP1 RHOF AP001178.1 ASB16-AS1 DAXX SNHG1 ENSG00000242387 THUMPD3 IL23A CHEK1 GTF2A2 NSL1 MAST1 ZNF446 PRMT5 SNORD27 PHC1 ENSG00000258017 RAB5A FBXW11
PLK4 FAM220A NAGK MIR4638 BAG1 CHD9NB CBX6 MAZ AL031432.3 TXNDC16 COG3 CZIB-DT C16orf95 LNP1 ESRP1 GANC KLHL32 SPRED1 PRIM2 HNRNPA0 MTAP MYL6 TCTN1 AC073094.1 NR2F2
ZFP91 WASHC5 STX18 ANLN ZCWPW1 SLC26A2 HOXA11 KNL1 DNAAF19 SEH1L ETFA GHDC SMC6 MEST RNF145 SLC35B1 AC023509.3 ENSG00000255292 PPIP5K2 EFTUD2 PPP1R12A MRPL1 COX7C STIM2-AS1 AC026191.1
ZBTB37 TYW1 DMAC2 SCAND1 CUL4B NR4A2 CDK4 CIB1 PEX39 ARHGAP5 RGMB AL020997.2 AC087392.5 DCXR ACTR3C ERRFI1 PDIA4 ENSG00000258457 CACNA2D4 CZIB ZNF384 RAB5B RELL1 DEDD ZSWIM7
ENSG00000259132 UQCC1 SCFD1 KLHL26 H2AC8 PRCC CSNK1G1 AC009133.4 AC068831.6 RN7SK ABCC5 RAMAC MAP3K3 NDUFA2 MALAT1 FASTKD4 G3BP1 AC245052.1 KLC4 DCBLD1 DHX29 TMED5 DPP8 SLC22A23 HDAC9
METTL25B ZC3H10 SUGP2 ENSG00000205622 TMED1 WNK1 C19orf38 ENSG00000272822 LTA4H SYNGAP1 CDC23 COX11 AOAH SNX1 RAD52 H2AC11 LEKR1 ACYP1 SNORD25 RSRP1 ARHGAP19-SLIT1 ZBTB4 UBE2M MYL6B GLOD4
TSPAN8 AHR PNRC2 COPS7A ASB8 SHOC2 ALKBH7 RBM39 TARS2 MTRR OXA1L ENSG00000224897 CETN3 RIDA GPR137C PLEKHF2 LINC01562 RHBDF1 GPI ENSG00000278334 TPM2 GTF2H3 LOC124900192 TMEM91 MIR200C
CSRP1-AS1 H4C2 PCBP1-AS1 YBX3 NDUFA5 MORF4L2 TIMELESS PLPP6 OXA1L-DT VILL ARHGAP11B-DT ENSG00000260778 EFCAB5 AATF DAGLB ENSG00000224505 THUMPD3-AS1 FNTB MFSD8 TRIM41 SEC23IP ENSG00000231154 C2orf42 TLE3 ENSG00000234076
KCMF1 ZNF219 SUMF2 NBR1 SAXO5 ENSG00000183308 ENSG00000256377 PAN2 FIS1 IGSF9 DGKI NAXE MMAB AC023043.4 AC135178.4 ARSK SNUPN LDHA MATCAP1 GNL1 ENSG00000259595 SART1 ING1 ENSG00000176912 TARBP2
USE1 TRIM37 RGMB-AS1 ZCRB1 AKAP9 GAS5 SARS2 COX7A2L POLR1B ABCC3 ZNF146 PPP2R3B KMT2B ENSG00000245526 ZNF580 CSTF3 PDCD7 C6orf141 BRD2 SMARCC2 AL645608.8 APBB3 RABAC1 MIR200CHG SERINC4
NUP54 KIF20A AMN MT1X LRP10 EIF3G ABHD2 TIMM17A RPS9 FAM131B-AS2 DCPS CKLF-CMTM1 PLEKHG2 DDIT3 ENSG00000181222 WDR83OS DDX1 AGBL5-AS1 TPM3 MRPL46 LOC100288637 MRPL2 AJUBA ARHGAP19 ENSG00000255508
STC2 ECI2 AL590438.1 SNORA9 ENSG00000225760 MIR3913-1 MFNG KIFC1 DNAAF4-CCPG1 IGFL2 PMEL MIR3912 SNAPC5 ENSG00000273269 ENSG00000260007 DFFB TAF2 STT3A-AS1 NR1H3 DPCD CERT1 RSU1 CIC TRMT112 CRTC3-AS1
POLG2 PRR3 GLE1 POLR3G MYCBP RSRC1 TRIM39 SNHG4 ERCC6L2-AS1 SCAMP1 FASTKD3 GDF11 PTRHD1 NDUFAF1 TRMT61B ENSG00000237054 TSPAN31 LEO1 SEC31A ANKRD13C-DT ILRUN-AS1 RBM23 AGAP2-AS1 HYCC1 CCNH
ACTR3 LOC105274304 RAB30 KCTD14 P4HB BTD WHR1 SRGAP3 ENSG00000214900 NR1D1 OARD1 MTERF1 CEP350 AC026740.1 FBXW7 PLEKHA8 ENSG00000144785 NDUFA3 CRIPT CMBL LRBA SDAD1 CBLL1 ZBTB45 WDR62
ALG1 PPIH ENSG00000258999 CCT7 NAA25 TOMM70 WDR59 TUBA1B LMNA NUP153 SERP1 DUS2 MVK NPTN AC018521.2 SIN3A USP22 TMEM120A ERCC6L2 SENP1 HARS1 ENSG00000279602 MTREX ENSG00000271853 AC125494.1
AC106028.4 CHP1 RAG1 PLA2G4E-AS1 DNAI7 BTNL8 TAMM41 MAN1B1-DT RASA1 IPO8 ENSG00000253695 MBD4 UBE2QL1 LIX1L ZNF280D NFYA ENSG00000267952 FAM234B AC083880.1 YOD1 TAFA2 MMACHC EXD1 FOXI1 WDR12
TMBIM6 ACP2 LOC101926948 RBM19 ENSG00000228274 ENSG00000111780 DENND5B-AS1 TSFM CREBL2 CXorf65 PINX1 OIP5-AS1 SENP8 CALU ENSG00000233797 RPS27L SFN KIF11 EHD1 PPWD1 CNPY2 ERGIC3 ERCC5 ZNF48 ENSG00000273961
ADRM1 AHCTF1 BBIP1 ENSG00000267340 ZNF335 KIZ S100A14 MORF4L1 BX284668.6 SUPT4H1 WARS2 RRP12 RAB30-DT PILRA THAP8 ABHD5 TROAP NDUFC1 MARS1 FCHO2 AHDC1 PPT2-EGFL8 SMARCA5 MIR141 HSP90AB1
MBD6 PRAG1 ENSG00000268061 PURPL MPG PPT2 NUP160 CCDC163 DMXL2 FBXO24 DNAJC21 FER CSRNP2 TFG FCSK LYSMD4 IL4I1 MAN1B1 SNRPB P4HA1 TMEM87B STARD3NL LEMD3 HSPA5 NASP
PRDX5 SNORD1C CHCHD5 RNU7-27P ARL14EP AC073842.2 MSMP FAM133B PANK3 DHDH TRAF6 VPS33B MSL1 BPGM CROCCP2 NR2F1 FUCA1 ENSG00000230530 CMC1 FLOT1 EIF2B1 MAGI3 RNF181 CCNB1IP1 UBC
AC015849.2 ESYT1 GGCT THAP9-AS1 TMEM87A TRIM66 AC016735.1 AL592114.3 MED20 N4BP2L2 MTMR4 GRHL2-DT ZYX PAIP2 ZNF398 AC004803.1 MXI1 ENSG00000280138 RPL37 B9D2 LOH12CR2 DNAJC14 PRMT5-DT SDHD USP15
NUTM1 ARF3 ZFAND2B TAF15 FAABTP NBEAL1 EMC9 AC012313.7 AC015795.1 LUC7L2 MYC ZNF865 HYPK SYNCRIP RRAGC-DT HSD17B12 DNAJB8 AC008494.3 PCBP2 SLC25A42 RNU12 ARHGAP26 ANAPC5 SPDL1 KDM6B
AC009309.1 ENSG00000246323 BCL2L12 TUT1 HNRNPD TMEM248 NR1I2 IK COX6A1 XRCC3 C16orf46 BBS4 MBOAT7 REXO2 POLK BMP4 DPAGT1 BMF SYVN1 EYA3 CCSER1 MIR5188 RABGEF1 PIGF CALCOCO1
HIGD2B MBLAC2 RRAS AAAS ZNF3 GTSE1 AGTRAP NPM1 PCBP1 LINC02363 RN7SL442P KLHL27 CFTR CDKL3 TCP1 PLXDC1 PURA SNHG16 H2BC5 NUP62 CMC2 ACY1 LINC02453 POC5 MIR4512
LRRC57 PRR13 CUL3 ZFP62 RPS17 AL138762.1 OSCAR DGKA TTBK2 TRIP4 AC110769.2 TNFSF9 DCAF12 DGLUCY MPZL2 GPBP1L1 MYO9A HOOK1 C2CD2L WDR83 TCF12 C16orf95-DT ANKIB1 EPB41L2 XPO1
DCAF8 TSEN34 GFM1 CEP104 PLOD3 NLGN1 NEAT1 ARK2N HMGCR FSIP1 G3BP2 PSMC4 TBCA ABHD18 TIMM44 RPS6KA5 PAPLN MIR4757 SLC27A5 SKIC3 LTBR EIF4ENIF1 GLS2 CLK1 CCT2
SLC35A4 CDC42 ENSA CENPO ACAT2 ESRP2 AGBL5 RAD51 ARFGEF2 USPL1 ITSN1 DAZAP2 ESYT2 MYG1 NUFIP2 SLC35D2 HEXIM2 MALSU1 TESMIN A2M-AS1 DNAJC2 ACTN4 UGP2 PSMA5 FAF2
SMAGP TM9SF1 NEU1 USP54 PIGO-AS1 TBC1D22B TFCP2 A2ML1 TMEM69 PIK3AP1 STT3A TDRKH CEMP1 CCPG1 ASIC1 PTMS TK2 SF3A2 RPL35A TAF7 ENSG00000280032 GAU1 INIP CLN6 TTC41P
H3-3B ACOT7 CLASP1 AC068205.2 TSPAN15 ANKRD13C TMEM143 STIM2 BLM NOP2 BSDC1 GATA2 INPP5J AL451085.1 ZC2HC1C IKBIP MCOLN1 MAN2C1 MRPS11 AL356441.1 SEC11A PPIL4 AC022509.4 NRSN2-AS1 ENSG00000245059
MRPL18 DNAAF4 CAV1 RNF11 MPHOSPH10 BLOC1S6 TBX3 PSMC2 LPXN RN7SL521P SH2D6 AC106028.2 SNHG12 BAZ1B EHMT2 PAQR4 SEPTIN5 PDCD6IP TOB2 PSMA4 GPR35 PLCD1 PAFAH1B2 DHRS13 EHBP1
IRX3 WBP1 ENSG00000232098 PCAT7 PIGO HACL1 POLR1HASP INO80 C2CD3 AGR2 CUL7 CDKN1B IGF2BP3 AP3M1 ENSG00000238290 MBD1 STEAP2 SERPINB8 GABARAP LOC105369885 SLC3A2 CENPN BRD8 LINC01003 ABCF2
AP1G2 IQGAP2 SMU1 TMUB2 ENSG00000280161 IRF3 PTCD1 WARS2-AS1 SCAMP2 PTP4A2 IVD SH2D3C STXBP4 CHTOP PSEN1 MAD1L1 ENSG00000277269 ENSG00000257379 PTBP1 MED24 AC009097.4 POLL MED11 ARID4B ENSG00000244300
EIF2AK3 DNAJB12 ROMO1 EPS8 H4C1 ATP8B3 NUP155 RPS14 AC008581.1 KCNIP2 TMEM138 ATP6V1F SEC63 ZNF557 SNORA16A FAM187A ENSG00000223734 NCSTN CCDC124 TYMS ADGRE2 ITGB8 CDCA4 ARMC6 NME1-NME2
RBM4 PYM1 PRR12 STX18-AS1 ING4 BLOC1S2 MDM2 ATF5 LRCH4 NCDN SNORD26 ORC2 POP7 RNF43 ENSG00000267282 MIR3178 TMEM223 MTMR2 LOC105372165 KANSL2 GLT8D1 BORCS5 RPP25 MEPCE RNF34
ENSG00000281620 HNRNPA1 MRPL10 TOMM40 PRPF40B POP1 VTRNA1-1 WEE2-AS1 LITAF IFT122 AL645941.3 ENSG00000217801 ZNF565 ENSG00000279407 AC007881.3 REEP6 PABIR1 SEL1L3 MSL2 MNMIP1 UEVLD COX15 SYNGR4 RPS15 RPS15A
SLC38A6 HMGB1 FKBP11 GDPGP1 MCMBP TDRKH-AS1 B3GALNT2 RPL31 SCAF11 EFNA3 POLDIP3 KALRN PLEKHG5 VDAC2 DLL3 CKLF PTPN23 BRCA1 GRHPR BYSL PTPN23-DT HMGCL TBC1D23 ACIN1 AC068473.5
ASXL1 PLEKHJ1 SNHG15 MYO5B TNK2 ERC1 SF3B6 AC012313.9 TJAP1 KITLG VPS13B RPS3A MIOS CISD3 AC015802.4 TBX6 VPS13B-DT RPL5 SLC17A3 HOXA10-AS RSL24D1 WDR6 TECR TATDN3 MRPL24
PAGR1 NAIF1

Factor: ATF6 (activating transcription factor 6)
